KCNS2 IDG ionchannel ARCHS4 coexpression
Homo sapiens, Enrichr library ARCHS4 IDG Coexp

Set type: genes whose expression correlates most with the named gene across public RNA-seq samples
Resource: http://amp.pharm.mssm.edu/archs4

Genes (299):
ADAM11 LYNX1 TMEM151B KCNS1 NALCN GABRA4 DCLK1 KCNT1 PACSIN1 GRIA2 PLPPR4 PRKCE CALM1 LRTM2 GABRB2 VXN BSN DNAJC6 SLC12A5 CTIF SLC6A17 DGKI SYT16 CDR1 IQSEC2
RP5-1187M17.10 RGS7BP MYRIP GABARAPL1 KCNJ4 VSNL1 KALRN ARHGEF9 TEF FRRS1L CABP1 ADAM22 SYNE1 RIMS1 ARHGEF25 ZNF365 FAM168A CASKIN1 LMTK3 KCNQ2 GABBR1 DIRAS2 MRTFB GRIN1 ATP9A
DRP2 CLSTN3 GABRA1 LONRF2 OTUD7A KIF1A RCAN2 NPTXR PNMA2 DLGAP1 C1QL3 NAP1L2 SEPTIN3 GLRB CNTNAP1 MAPK8IP1 PAFAH1B1 NECAB1 SLC8A1 SCAMP5 C4orf50 DLG2 KNDC1 SNAP91 NTRK3
SYT1 ATP2B2 AJAP1 IQSEC3 FAM81A ADGRB2 NRXN2 SYNJ1 FRMPD4 APBA1 SPTAN1 PCDHGC5 CLVS2 TCEAL6 SV2A NCDN PRKAR1B SYT11 KCNQ5 CHD5 TLN2 CCK PPP3R1 CHN1 SYNPR
ASTN1 SYN2 OPCML GABRA5 HS6ST3 SCN1A CALM3 SMIM43 CNKSR2 CEND1 TRIM2 DGKB RORB MAP1A PRKCB RPH3A UNC5A SNAP25 NCS1 CNTN1 PHYHIP WDFY3 KCNH3 CLSTN1 YWHAG
BRSK1 GNAO1 KCNC2 SNCB FAM163B NAPB ARNT2 DDN NRGN RBFOX1 FAM131B RASGRF1 PNMA8B CADPS2 ANKRD24 PEX5L UNC13A RIMS3 ASPNAT GAS7 NLK KIF5A JPH4 SORT1 CIT
SPTBN4 RTN3 HTR5A CTXN3 MAP2 GABRG2 STX1B SLC8A2 CHRM1 PLCB1 C11orf87 SLC17A7 KCNJ9 KIAA1549L ST8SIA3 SLC6A7 PHF24 SH3GL2 CAMK2N1 PREPL ARHGAP32 AKAP11 MYO5A SLC4A10 JPH3
SLC1A2 STXBP5L PCLO PRKACB KCNA2 DIRAS1 PSD3 LGI3 SPARCL1 CADM2 ATP1B1 CACNG3 TTLL7 RUNDC3A RAB6B CA11 HPCA YWHAH GUCY1A2 GPR158 SPOCK1 ADCY1 TMOD2 B3GAT1 MBP
NGEF SEPTIN5 DKK3 ABR PI4KA ANK2 PPP2R2C HPCAL4 CCDC85A RAB3A FAIM2 OLFM1 NDFIP1 CACNB4 CDKL5 CREG2 CALN1 APP SCN8A PGBD5 AGAP2 VAMP2 PIP4K2B PEG3 KCNMA1
RASGRF2 MGAT5B STXBP1 ATP1A3 SYN1 GRIN2A TMEM130 KCNH1 MICU3 KBTBD11 DLGAP2 CLIP3 PTPRT ENC1 HSPA12A GRIN2B SLC24A2 CAMK2B SCN2B KCNA1 MAPK8IP2 ARPP19 CDK5R2 NPTX1 AK5
ATP2B3 GABRG1 GRM5 DNM3 GALNT17 SYNGR1 DLG4 MPPED1 PDZD4 ATRNL1 PSD DNM1 DOCK3 MTURN SNPH NMNAT2 CAMSAP2 CAMKK2 GABBR2 ZNF483 CPLX2 KCTD16 EPB41L1 PURA SHC3
RAPGEF5 EXTL1 SCN2A KIAA0513 KIF1B NYAP1 RAPGEF4 CHL1 SCN3B IDS TPPP SYP CAMK2A NPTN TTBK1 KIF3C NDRG4 CADM3 CLCN4 PITPNM3 SULT4A1 TMEM59L HCN1 KCNQ3
